Organism: Homo sapiens
Source: Harmonizome dataset CORUM Protein Complexes
Set type: protein complex
Association: protein-protein complex associations from curated complexes
Measurement: association by literature curation

Genes (10):
ATG16L1, CCAR1, CDC37, CHUK, HSP90AA1, HSP90AB1, IKBKG, NFKBIB, TBK1, TXLNA

Gene list: TNF-alpha/NF-kappa B signaling complex 10
Link: http://mips.helmholtz-muenchen.de/genre/proj/corum/complexdetails.html?id=5286
